Organism: Mus musculus
Source: Alliance of Genome Resources disease annotations
Evidence codes: IEA electronic annotation; TAS traceable author statement

Associated genes (3):
- Slc19a1 (solute carrier family 19 (folate transporter), member 1): implicated via orthology, IEA based on folt-3 (Cel)
- Slc19a2 (solute carrier family 19 (thiamine transporter), member 2): implicated via orthology, IEA based on folt-3 (Cel)
- Slc19a3 (solute carrier family 19, member 3): implicated via orthology, IEA based on SLC19A3 (Hsa), folt-3 (Cel) | implicated, TAS (Slc19a3<tm1Said>) PMID:28665968; TAS (Slc19a3<tm1.1Nwak>) PMID:28665968

Disease: biotin-responsive basal ganglia disease
A basal ganglia disease that is characterized by recurrent subacute encephalopathy, has symptom confusion, has symptom seizure, has symptom ataxia, has symptom dystonia, has symptom supranuclear facial palsy, has symptom external ophthalmoplegia, and has symptom dysphagia.
Identifier: DOID:0050659
Synonyms: BBGD; BBTGD; biotin ganglia disease, biotin-thiamine responsive; biotin-thiamine-responsive basal ganglia disease; BTBGD; encephalopathy, thiamine-responsive
Parent terms: is a basal ganglia disease
